# NONHSAG023696

Organism: Homo sapiens
Source: miEAA, NPInter mature

microRNAs (2):
- hsa-miR-136-3p
- hsa-miR-138-2-3p
